penicillin g
Homo sapiens, DSigDB

Evidence: approved drug, PubChem bioassay activity

Targets (1):
- DRD2 (dopamine receptor D2)
